Organism: Homo sapiens
Source: Harmonizome dataset GO Biological Process Annotations 2025
Set type: biological process
Association: gene-biological process associations from curated gene annotations
Measurement: association by literature curation

Genes (12):
- GNPDA2 (glucosamine-6-phosphate deaminase 2)
- GFPT2 (glutamine--fructose-6-phosphate transaminase 2)
- GNE (glucosamine (UDP-N-acetyl)-2-epimerase/N-acetylmannosamine kinase)
- NAGK (N-acetylglucosamine kinase)
- UAP1L1 (UDP-N-acetylglucosamine pyrophosphorylase 1 like 1)
- AMDHD2 (amidohydrolase domain containing 2)
- PGM3 (phosphoglucomutase 3)
- NANP (N-acetylneuraminic acid phosphatase)
- GFPT1 (glutamine--fructose-6-phosphate transaminase 1)
- NANS (N-acetylneuraminate synthase)
- GNPDA1 (glucosamine-6-phosphate deaminase 1)
- UAP1 (UDP-N-acetylglucosamine pyrophosphorylase 1)

Set: amino sugar biosynthetic process
The chemical reactions and pathways resulting in the formation of any amino sugar, sugars containing an amino group in place of a hydroxyl group. (Gene Ontology, GO_0046349)
Link: http://amigo.geneontology.org/amigo/term/GO:0046349
